Gene set: HP_RENAL_ARTERY_STENOSIS
Species: Homo sapiens
Database: MSigDB 2026.2.Hs, Human Phenotype Ontology
Description: Renal artery stenosis. The presence of stenosis of the renal artery. [https://orcid.org/0000-0002-0736-9199]
Exact source: HP:0001920

Members (27):
ABCC6 ABCG5 ABCG8 APOB ELN EMILIN1 ENPP1 FIG4 GEMIN4 HLA-B IL12B JAG1 KIF1B LDLR LDLRAP1 MAX MLX MLXIPL NF1 PCSK9 POU3F4 RET STAT1 TMEM127 VAC14
VHL YY1AP1
